L-lactate dehydrogenase (NAD+) activity
Mus musculus, Gene Ontology annotations

Catalysis of the reaction: (S)-lactate + NAD+ = pyruvate + NADH + H+.

Identifier: GO:0004459
Parent terms: is a L-2-hydroxycarboxylate dehydrogenase (NAD+) activity; is a L-lactate dehydrogenase activity
Aspect: molecular function
Evidence codes: IBA biological aspect of ancestor; IDA direct assay; IEA electronic annotation; IMP mutant phenotype; ISO sequence orthology; ISS sequence or structural similarity

Genes annotated directly (5):
- Ldha (lactate dehydrogenase A): enables, IDA (part of pyruvate catabolic process) PMID:21041631; IMP PMID:3796661; IDA PMID:7323947; IMP PMID:7534515; 5 more
- Ldhal6b (lactate dehydrogenase A-like 6B): enables, IEA; ISO
- Ldhb (lactate dehydrogenase B): enables, IDA PMID:16582413; IDA PMID:1914521; IDA PMID:5764873; IEA; 3 more
- Ldhc (lactate dehydrogenase C): enables, IMP PMID:18367675; IEA; IBA; ISO
- Uevld (UEV and lactate/malate dehyrogenase domains): enables, IEA
